Set: Natural Regulatory T (Treg) cell:Blood
Species: Homo sapiens
Database: Enrichr library CellMarker Augmented 2021
Set type: marker genes of a cell type
Resource: http://biocc.hrbmu.edu.cn/CellMarker/

Genes (99):
- ACAP1 (ArfGAP with coiled-coil, ankyrin repeat and PH domains 1)
- ARHGAP15 (Rho GTPase activating protein 15)
- ARHGAP30 (Rho GTPase activating protein 30)
- ARHGAP9 (Rho GTPase activating protein 9)
- BIN2 (bridging integrator 2)
- C16orf54 (chromosome 16 open reading frame 54)
- CCR4 (C-C motif chemokine receptor 4)
- CD2 (CD2 molecule)
- CD247 (CD247 molecule)
- CD28 (CD28 molecule)
- CD3D (CD3 delta subunit of T-cell receptor complex)
- CD3E (CD3 epsilon subunit of T-cell receptor complex)
- CD3G (CD3 gamma subunit of T-cell receptor complex)
- CD40LG (CD40 ligand)
- CD5 (CD5 molecule)
- CD6 (CD6 molecule)
- CD96 (CD96 molecule)
- CLEC2D (C-type lectin domain family 2 member D)
- CTSW (cathepsin W)
- CXCR3 (C-X-C motif chemokine receptor 3)
- FCRL3 (Fc receptor like 3)
- GBP5 (guanylate binding protein 5)
- GIMAP1 (GTPase, IMAP family member 1)
- GIMAP5 (GTPase, IMAP family member 5)
- GNLY (granulysin)
- GPR171 (G protein-coupled receptor 171)
- GPR174 (G protein-coupled receptor 174)
- GZMA (granzyme A)
- GZMH (granzyme H)
- GZMK (granzyme K)
- ICOS (inducible T cell costimulator)
- IKZF3 (IKAROS family zinc finger 3)
- IL12RB1 (interleukin 12 receptor subunit beta 1)
- IL16 (interleukin 16)
- IL2RG (interleukin 2 receptor subunit gamma)
- ITGAL (integrin subunit alpha L)
- ITK (IL2 inducible T cell kinase)
- JAML (junction adhesion molecule like)
- KLRB1 (killer cell lectin like receptor B1)
- LAT (linker for activation of T cells)
- LAX1 (lymphocyte transmembrane adaptor 1)
- LCK (LCK proto-oncogene, Src family tyrosine kinase)
- LTB (lymphotoxin beta)
- LY9 (lymphocyte antigen 9)
- MYO1G (myosin IG)
- NLRC3 (NLR family CARD domain containing 3)
- P2RY10 (P2Y receptor family member 10)
- PATL2 (PAT1 homolog 2)
- PRF1 (perforin 1)
- PSTPIP1 (proline-serine-threonine phosphatase interacting protein 1)
- PTPRC (protein tyrosine phosphatase receptor type C)
- PYHIN1 (pyrin and HIN domain family member 1)
- S1PR4 (sphingosine-1-phosphate receptor 4)
- SASH3 (SAM and SH3 domain containing 3)
- SCML4 (Scm polycomb group protein like 4)
- SH2D1A (SH2 domain containing 1A)
- SIRPG (signal regulatory protein gamma)
- SLA2 (Src like adaptor 2)
- SLAMF6 (SLAM family member 6)
- SNX20 (sorting nexin 20)
- TAGAP (T cell activation RhoGTPase activating protein)
- TBC1D10C (TBC1 domain family member 10C)
- TBX21 (T-box transcription factor 21)
- THEMIS (thymocyte selection associated)
- TIGIT (T cell immunoreceptor with Ig and ITIM domains)
- TRAC (T cell receptor alpha constant)
- TRAF3IP3 (TRAF3 interacting protein 3)
- TRAT1 (T cell receptor associated transmembrane adaptor 1)
- TRAV12-1 (T cell receptor alpha variable 12-1)
- TRAV12-2 (T cell receptor alpha variable 12-2)
- TRAV12-3 (T cell receptor alpha variable 12-3)
- TRAV13-1 (T cell receptor alpha variable 13-1)
- TRAV14DV4 (T cell receptor alpha variable 14/delta variable 4)
- TRAV17 (T cell receptor alpha variable 17)
- TRAV19 (T cell receptor alpha variable 19)
- TRAV21 (T cell receptor alpha variable 21)
- TRAV4 (T cell receptor alpha variable 4)
- TRAV8-2 (T cell receptor alpha variable 8-2)
- TRAV8-4 (T cell receptor alpha variable 8-4)
- TRAV8-6 (T cell receptor alpha variable 8-6)
- TRAV9-2 (T cell receptor alpha variable 9-2)
- TRBC1 (T cell receptor beta constant 1)
- TRBV18 (T cell receptor beta variable 18)
- TRBV19 (T cell receptor beta variable 19)
- TRBV2 (T cell receptor beta variable 2)
- TRBV20-1 (T cell receptor beta variable 20-1)
- TRBV29-1 (T cell receptor beta variable 29-1)
- TRBV3-1 (T cell receptor beta variable 3-1)
- TRBV5-1 (T cell receptor beta variable 5-1)
- TRBV5-4 (T cell receptor beta variable 5-4)
- TRBV6-1 (T cell receptor beta variable 6-1)
- TRBV6-5 (T cell receptor beta variable 6-5)
- TRBV7-2 (T cell receptor beta variable 7-2)
- TRBV7-9 (T cell receptor beta variable 7-9)
- TRBV9 (T cell receptor beta variable 9)
- UBASH3A (ubiquitin associated and SH3 domain containing A)
- ZAP70 (zeta chain of T cell receptor associated protein kinase 70)
- ZBP1 (Z-DNA binding protein 1)
- ZNF831 (zinc finger protein 831)
